Gene set: Mesenteric_vein
Species: Homo sapiens
Database: Enrichr library Jensen TISSUES
Set type: genes or proteins expressed in a tissue or cell type
Resource: http://tissues.jensenlab.org/

Genes (9):
ALB, EDN1, GCG, INS, KNG1, MTHFR, SERPINC1, TAC1, TRPC7
